# ICD10:H536

Organism: Homo sapiens
Source: DISEASES (Jensen lab), knowledge channel; confidence from 1 to 5

Genes annotated directly (1):
- CABP4 (calcium binding protein 4): confidence 5, MedlinePlus

Genes annotated directly: confidence 4, UniProtKB-KW (9):
CACNA1F, GNAT1, GNB3, GRK1, GUCY2D, NYX, PDE6B, RHO, SAG

Genes annotated directly: confidence 5, MedlinePlus | confidence 4, UniProtKB-KW (5):
TRPM1, GRM6, SLC24A1, GPR179, LRIT3
